lymphoproliferative syndrome
Danio rerio, Alliance of Genome Resources disease annotations

A primary immunodeficiency disease characterized by immune dysregulation typically after viral infection, usually associated with Epstein-Barr viral infection.

Identifier: DOID:0060704
Synonyms: combined immunodeficiency due to ITK deficiency; Duncan's syndrome; Duncan disease; EBVS; Epstein Barr Virus Induced Lymphoproliferative Disease In Males; Epstein Barr Virus Infection, Familial Fatal
Parent terms: is a primary immunodeficiency disease; is a lymphatic system disease; is a Immunoproliferative Disorders
Child terms with annotated genes: lymphoma (366); X-linked lymphoproliferative syndrome 1 (2); X-linked lymphoproliferative syndrome 2 (1); lymphoproliferative syndrome 1 (1); lymphoproliferative syndrome 2 (1); lymphoplasmacytic lymphoma (9); X-linked immunodeficiency with magnesium defect, Epstein-Barr virus infection, and neoplasia (1); Castleman disease (1); sarcoidosis (102); agammaglobulinemia (50); plasmacytoma (4); autoimmune lymphoproliferative syndrome (8); infectious mononucleosis (14); Granuloma (10); Lymphangiomyoma (22); multiple myeloma (113)
Further genes annotated only to more specific terms: 502
Evidence codes: IEA electronic annotation

Associated genes (17):
- prf1.3 (perforin 1.3): implicated via orthology, IEA based on PRF1 (Hsa)
- stat3 (signal transducer and activator of transcription 3 (acute-phase response factor)): implicated via orthology, IEA based on STAT3 (Hsa)
- slc11a2 (solute carrier family 11 member 2): implicated via orthology, IEA based on SLC11A1 (Hsa)
- b2m (beta-2-microglobulin): marker via orthology, IEA based on B2M (Hsa)
- prf1.7 (perforin 1.7): implicated via orthology, IEA based on PRF1 (Hsa)
- zmp:0000001138 (zmp:0000001138): marker via orthology, IEA based on B2M (Hsa)
- prf1.2 (perforin 1.2): implicated via orthology, IEA based on PRF1 (Hsa)
- fas (Fas cell surface death receptor): implicated via orthology, IEA based on FAS (Hsa)
- tap2c (transporter associated with antigen processing, subunit type c): implicated via orthology, IEA based on TAP2 (Hsa)
- prf1.9 (perforin 1.9): implicated via orthology, IEA based on PRF1 (Hsa)
- prf1.5 (perforin 1.5): implicated via orthology, IEA based on PRF1 (Hsa)
- prf1.6 (perforin 1.6): implicated via orthology, IEA based on PRF1 (Hsa)
- prf1.1 (perforin 1.1): implicated via orthology, IEA based on PRF1 (Hsa)
- tap2a (transporter associated with antigen processing, subunit type a): implicated via orthology, IEA based on TAP2 (Hsa)
- gzm3.2 (granzyme 3, tandem duplicate 2): marker via orthology, IEA based on Cma1 (Rno)
- mif (macrophage migration inhibitory factor): marker via orthology, IEA based on Mif (Rno)
- tap2t (transporter associated with antigen processing, subunit type t, teleost specific): implicated via orthology, IEA based on TAP2 (Hsa)
